# MP_ABNORMAL_DUCTUS_VENOSUS_VALVE_MORPHOLOGY

Organism: Mus musculus
Source: MSigDB 2026.2.Mm, Mammalian Phenotype Ontology

any structural anomaly of the valve present on the right side of the ductus venosus at the site of the junction with the inferior vena cava

Members (49):
1700067K01Rik, 4933434E20Rik, Actn4, Adamts3, Adcy9, Anks6, Atg16l1, Atp11a, Auts2, B9d2, Camsap3, Capza2, Celf4, Cfap53, Chtop, Cog6, Col4a2, Coro1c, Crim1, Dmxl2, Ehbp1l1, Exoc3l2, Flvcr2, Fut8, Gas2l2,
H13, Hmgxb3, Morc2a, Mybphl, Npat, Nsun2, Prmt7, Psph, Pth1r, Pthlh, Rala, Rpgrip1l, Setd5, Sh3pxd2a, Smg9, Ssr2, Syt1, Tcf7l2, Tent5c, Traf6, Trappc9, Trim45, Tulp4, Zmynd11

Exact source: MP:0013877
